Phenotype: incomplete septum formed from asymmetrically located sites
Species: Schizosaccharomyces pombe
Database: PomBase single-locus phenotype annotations
Description: A physical cellular phenotype observed in the vegetative growth phase of the life cycle in which the septum is in two asymmetrically located parts and does not completely bisect the cell. Arises when septum assembly begins at two sites which are not on opposite sides of the medial cortex and terminates prematurely on both sides.
Identifier: FYPO:0005872
Synonyms: incomplete division septum formed from asymmetrically located sites; incomplete septum formed from asymmetrically located sites during vegetative growth
Parent terms: is a mislocalized septum during vegetative growth; is a incomplete septum

Genes whose perturbation gives this phenotype (2):
- sbg1 (actinomyosin ring linker protein Sbg1): sbg1+ (wild_type, Knockdown, microscopy) PMID:27898700
- klp5 (kinesin-8 family plus-end directed microtubule motor Klp5): klp5delta (deletion, microscopy) PMID:25763975
